Gene set: eccrine
Species: Homo sapiens
Database: Harmonizome dataset GeneRIF Biological Term Annotations
Set type: biological term
Association: gene-biological term associations from literature-supported statements describing functions of genes
Measurement: association by literature curation

Genes (29):
GJB6, WT1, CNR1, KRT19, KRT18, KRT77, ATF2, CYP26A1, ACHE, EGF, MKI67, KRT7, KRT8, CEACAM5, EGFR, F2RL1, CNR2, AQP5, EDAR, STAT3, MUC1, GJB2, PROM1, TP63, GAL,
KRT14, HGF, MME, PAX8
